Gene set: mitochondrial translation (GO:0032543)
Species: Caenorhabditis elegans
Database: WormEnrichr library GO Biological Process AutoRIF Predicted zscore
Set type: genes predicted for the term from their co-expression with genes already linked to it

Genes (200):
vhp-1, lgc-50, gfrl-1, let-756, eat-6, marc-5, ptl-1, tmc-1, spv-1, zfh-2, nep-2, ckr-2, ceh-18, F22B7.1, gap-1, dgk-1, xbx-5, tom-1, dmsr-1, lec-3, egl-8, unc-80, kvs-3, T13H5.1, Y15E3A.4,
daf-4, saeg-1, dop-5, par-1, rbf-1, Y71G10AR.4, unc-49, ppm-2, unc-31, nhx-4, Y70G10A.3, pde-6, unc-73, dgk-3, C03H5.6, pitp-1, nep-21, tag-151, ida-1, bug-1, F07H5.5, H10E21.5, mca-3, cdh-1, DH11.5,
dgk-5, pef-1, tub-2, K03A11.5, qui-1, F46G10.2, seb-3, acy-3, T12A7.2, ZC190.4, daf-5, unc-79, cest-26, lpr-2, dnbp-1, ace-2, nkb-1, shl-1, unc-16, mfsd-6, rpy-1, ilcr-1, egl-4, grk-2, kin-29,
unc-13, camt-1, nhr-88, pde-3, kin-2, trk-1, plc-1, unc-9, crim-1, ncs-2, F21D12.3, F32B5.6, olrn-1, lin-59, aexr-3, ncx-2, nhr-126, unk-1, tax-6, C45G7.13, gcy-28, nhl-1, F59E12.6, daf-8, exc-5,
F32B5.7, nrx-1, mpz-1, madf-9, unc-104, aat-5, pdfr-1, abts-3, dep-1, sipa-1, lev-10, deb-1, hif-1, twk-2, ztf-17, slo-1, lin-2, sma-9, lgc-39, gpa-7, atln-2, tbc-14, hir-1, lim-9, M02E1.1,
T23F2.2, fbxl-1, ptp-3, nca-2, M03C11.1, dop-2, ncx-4, lin-18, pde-1, gon-2, kin-1, C26D10.6, glt-4, dmsr-8, B0546.3, mrp-1, unc-14, klp-4, F28C1.3, zoo-1, unc-36, K02A6.3, nhr-45, rskn-2, tps-1,
F59E12.16, nhr-120, unc-53, mef-2, ampd-1, ncr-1, egl-10, T04C9.1, unc-103, mrp-2, srr-4, nlg-1, ist-1, jph-1, nep-11, pes-7, C34F6.10, unc-18, slo-2, pld-1, pde-4, mig-39, lst-6, prk-1, jnk-1,
cpna-5, K05F1.6, T01E8.1, mgl-2, akap-1, C44H9.5, esyt-2, kcc-2, aex-3, unc-7, hda-4, wdfy-3, rbc-1, gbb-1, ptp-1, syg-1, frm-3, unc-2, azin-1, lin-14, unc-82, rpm-1, egl-19, tpa-1, gpcp-1
